Organism: Homo sapiens
Source: Enrichr library Azimuth 2023
Set type: marker genes of a cell type
Resource: https://azimuth.hubmapconsortium.org/

Genes (9):
- CD36 (CD36 molecule (CD36 blood group))
- PVT1 (Pvt1 oncogene)
- GRIK1 (glutamate ionotropic receptor kainate type subunit 1)
- FEZF2 (FEZ family zinc finger 2)
- GDNF-AS1 (GDNF antisense RNA 1)
- GPC6 (glypican 6)
- NPSR1 (neuropeptide S receptor 1)
- GRASLND (glycosaminoglycan regulatory associated long non-coding RNA)
- LRRC4C (leucine rich repeat containing 4C)

Gene list: Motor Cortex-cluster-FEZF2+ RNF144A-AS1+ Layer 5 Glutamatergic Neuron
